Gene list: PMC3145766-pone.0022856.s007.xlsx-Down-reg-overrep-bp-BINGO-Unnamed 246
Species: Homo sapiens
Database: Enrichr library Rummagene signatures
Study: PMC3145766
Set type: gene sets mined from supplementary tables of open-access papers
Resource: https://rummagene.com/

Labelled down (11):
- EHD4 (EH domain containing 4)
- GLO1 (glyoxalase I)
- HDC (histidine decarboxylase)
- MRPS9 (mitochondrial ribosomal protein S9)
- TXNDC17 (thioredoxin domain containing 17)
- MT1X (metallothionein 1X)
- MT2A (metallothionein 2A)
- CENPM (centromere protein M)
- GRAMD2B (GRAM domain containing 2B)
- SLCO2A1 (solute carrier organic anion transporter family member 2A1)
- KCNMA1 (potassium calcium-activated channel subfamily M alpha 1)
